# mmu-miR-153

Organism: Mus musculus
Source: Enrichr library TargetScan microRNA 2017
Set type: predicted targets of a microRNA
Resource: http://www.targetscan.org/

Genes (1850):
Pcdhgb7, Tub, Pcdhga4, ZNF644, Impg2, Taf1, Rnf7, Wrnip1, Syt4, Scamp5, Gtf3c3, Slc25a12, Atg5, Sel1l, Nbl1, Sh3glb1, Ipo7, Zfp652, Nek9, Dpy19l1, Rhbdd1, Tspan11, Fabp3, Wnk3, Pgr,
Unc119, Enkur, Syap1, Gpr55, Azin2, Chaf1b, Tll1, Syn3, ZNF275, Mcl1, Slc10a3, Zc3h12c, Coa3, Col4a1, Cacul1, Zdhhc1, Unc119b, Clcn3, Grin2a, Tshz1, Fmn1, Ptprd, Atp10d, Golga3, Hdac2,
Mfap5, Tmprss13, Pls1, Pkig, Dlg2, Atp8a1, Borcs5, Acsl6, Ano6, Selenoh, Itgav, Taf4, Pcdhgb4, Trps1, Nova1, Carns1, Vwa5b2, Lims1, Helz, Smad2, Galnt4, Rab22a, Trmt1l, Ryr2, Lep,
Klf6, Atpsckmt, Stx1b, Fgl2, Pcdhga1, Selenof, Sv2b, Hbb, Vstm4, Rerg, Atp2b4, Bmp3, Cbl, Gm21992, Desi2, UGT2B10, Antxr1, Cdo1, Uba2, Morc3, Zxdb, Cylc2, Tmem33, Slc25a29, Slc4a7,
Sgcd, Fli1, Adarb2, Steap2, Rps6kb1, Foxd1, Bcl11a, Kcnj10, Tenm1, Brd4, Pcdha7, Syt2, Prrc2b, Bag2, Arhgap36, Pcyt1b, Hgsnat, Plekha3, Iars1, Dab2, Dmxl2, Pcdhgb5, Eno2, Arf1, Ark2c,
Fam168b, C17ORF107, Slc3a2, Nav1, Pcdhb13, Smim12, Ddit4, Pla2g2f, Tgoln2, Chrna2, Fndc3a, Igf2bp2, Xk, Rabl3, Spta1, Wdr72, Mapk1ip1l, Setd7, Fabp7, Pcdhgb6, Kndc1, Paip2b, Fam53b, Patz1, Sestd1,
Ptpn9, Kdm7a, Zcchc2, Arhgef33, Ednrb, Thoc2, Rbm33, Ptprt, Pwwp2a, Zswim2, Gstm2, Prkra, Lrp5, Crk, Rab27b, Paxbp1, Ube2k, Fam98a, Tent4a, Tcf7l1, Mysm1, ZNF274, Dync1li2, Irf4, Ppp1r17,
Adamts13, Neurod1, Nfib, Rbm47, Mkln1, Ccdc74a, Gnb4, Kif7, Add2, Yipf6, Rdh16, Dnajb4, Vsir, Sec62, Zfp507, Srp14, Chst15, Cxcr4, Eloc, Plcg1, Ank1, Kcnh2, Ldlrad4, Mgat3, Tfb2m,
Hs6st1, Lpgat1, Ssr3, C11ORF63, Col19a1, Adamtsl1, Tshz2, Xylt1, Sbno2, Dipk1c, Plekha2, Inhbb, Lysmd3, Slain2, Ppp1r16a, Slco5a1, Fam20c, Mog, Pcdha3, Rasa1, Elavl3, Prss35, Pcdha8, Rora, Ly6g5c,
Rassf4, Tpcn1, Zfp3, Flt1, Fbxo8, Dpp6, Pcdha6, Peds1, Tnrc6b, Prkaa1, Tmsb4x, PCDH11Y, Casp2, Ski, B3gnt5, Mycl, Foxn2, Tbc1d12, Esyt2, Ncstn, Prkce, Tnrc6c, Srpk1, Mbnl3, Dnajb11,
Nkiras1, Ikbkb, Cacng6, Colec12, Tgfbr2, Nqo1, Lrrc46, Akap5, Smyd1, Pax7, Ppp1r12a, Slc7a1, Pcdhga2, Agfg2, Prdm16, Lnx2, Txndc11, Prnd, Mib1, GUCA1C, Rrad, Ism1, Zfp143, Cltc, Rab12,
Slc2a6, Pcdhac1, Rgs7bp, C18ORF25, Trpv3, Tmem222, Serpine1, Cldn2, Pdpr, Trmt9b, Tprg1, Pxdn, Eif4e3, Csnk2a2, Rab11fip2, Ado, Limd1, Clcn5, Fzd6, Bend4, Cpeb2, Esco2, Entr1, Mgarp, Kbtbd8,
PCDHGB3, Mpped2, Cldn22, Pip4p2, Mpc1, Fam13a, Slc27a1, Bpnt2, Arhgap32, Golga1, Col1a2, Fmod, Chrac1, Trim26, Cadm2, Arhgef9, Zg16, Trim7, Wwp1, Dzip3, Gnpda2, Large1, Ms4a4a, Dsc1, Vamp2,
Sgms2, Nr4a3, Selenoi, Bcl9l, CCDC74B, Wipf1, Pank1, Fam171a1, Syt1, Clgn, Eif5, TP63, Phyh, Tmem26, Arhgap17, Ptdss1, Pcdha12, Sost, Sh3bgrl2, Fgf2, Prkaa2, Rictor, P2ry2, Hmgn5, Rnf111,
Emid1, Kcne2, Socs2, Med8, Tor1aip1, Fat3, Rragd, Nxph3, Sfpq, Ak4, Dcp1a, Vps37a, Clic4, Mfap3l, Canx, Slc45a2, Pof1b, Nrgn, Foxred2, Epha3, Heg1, Cbx6, Pcdha9, Slc4a4, Chac1,
Pds5a, Socs5, Rps6ka5, Nanos1, Atxn1l, Ppp1r3c, Ankrd22, Foxm1, Ube3b, Nat2, Slc38a1, Slpi, Epn3, Mapk4, Tnik, Kcnip4, Mef2a, Tbc1d19, Supt7l, Mov10, Slc30a3, Ppargc1b, Pcdhac2, Derl3, Nfia, Ttn,
Synpr, Ccdc3, Zfp12, Elk4, Zbtb7b, Dusp3, Ubqln1, Amd1, Mpo, Pla1a, Vezf1, Kcnh7, Phip, Nfat5, Spata33, Snap25, Iffo2, Dennd1b, Efcab7, Acvr2b, Trak1, Klhl28, Efr3a, Stard7, Cdc14a,
Rps6ka6, Sp3, Rab20, Ube4a, St6gal1, Rbm39, Mitf, Padi2, Chd1, Ints6, Ppp2r2b, C6ORF106, Nxt2, Atad2b, Hap1, Traip, Gigyf2, Mcemp1, Ldlrad3, Txlng, Ing5, Prkar2b, Dagla, Pcid2, Cald1,
Trappc10, Zfp142, Mtdh, Ccbe1, Tia1, Rabl6, Grip2, Ackr4, Etnk1, Wipf2, Il12b, Ldoc1, Senp3, Cog4, Snca, Myef2, Bcl2l11, Dpagt1, Prr16, Pcdhga3, Cask, Trip11, Olfm1, Ube2h, Plekha6,
Ubash3a, Kctd5, Tmtc1, Lats1, C8ORF58, Fmo2, Tspan12, Peg10, Nacc2, Slc24a2, Acbd3, Cpsf6, Naa50, Mlph, Zfp609, Htt, Kctd1, Tppp, Actbl2, Thap2, Skil, Cacnb4, Itsn2, Aff2, Erbin,
Nptn, Bahcc1, Myrip, Cul2, BAGE3, Crb3, Zbtb34, Mettl8, S1pr3, Erbb4, Usp31, Ltv1, Mro, Aqp4, Tnfsf4, Slc7a11, Glce, Dock3, Robo2, Bmpr2, Nhs, Dus4l, Syn2, Eqtn, Fech,
Ccdc127, Col24a1, Rnf19a, Mtmr9, Kdm6a, Nav2, Setd6, Pde5a, Sp4, Pcdhga5, Papola, Agpat3, Efna3, Myct1, Grik3, Bdkrb2, Dnajc6, Gan, Fzd4, Prrc1, Napb, Atf3, B3galt6, Fut4, Zbtb11,
Plekha7, Tsga10, Nrep, Ccnyl1, POC1B-GALNT4, Pip5k1c, Pcdha10, Zfyve9, Alkbh7, Spock3, Fibin, Arhgap5, Apbb2, Psme3, Krt77, Sema4f, Mylk4, Icos, Gas7, Snx27, Etv1, Lclat1, Kcmf1, Neto1, Ankle2,
Ankrd50, Rad18, Trpa1, Klrg1, Trim58, Pabir3, Kif5b, C11ORF52, Lgsn, E2f3, Map4k5, Scn3a, Camkk2, Cacna1c, Zdhhc2, Trim37, Asb8, Tcl1, Ptpn14, Scml2, Ttyh3, Wdr33, Zmiz1, Cdk13, Nfatc3,
Pde7a, Klhl5, Lurap1l, Zfpm2, Actn4, Slc5a3, Rasgrp1, Map2k4, Sh2d5, Serf2, Bmpr1a, Znrf2, Ccser2, Lin28b, Ube2e1, Timp3, Sema5a, Foxo3, C6ORF120, Stk24, Cripto, C21ORF62, Fhip1a, Sox11, Dpysl5,
Pcdhgc3, Ndrg1, Med11, Sh3bp4, Fam161b, Hdlbp, Pals1, Sptlc1, Gatad2a, Cnn3, Riok2, Mrap2, Plxna4, Ppp1r12b, Lgi2, Spcs1, Acap3, Zcchc14, Sfrp1, Alkbh3, Mcts1, Arrdc4, Kcnk10, Hnrnpdl, Amot,
Tmem127, Ablim1, Dpy19l2, App, Kidins220, Plekhm3, Cdk19, Rnf141, Lypla1, Antxr2, Pcdhga8, Foxo1, Uty, Ccdc50, Ptpn1, Steap3, Pik3c2g, Cdc50b, Unkl, Sftpa1, Pank3, Dclk1, Itpr1, Cacna1b, Rock1,
Kpna4, Uxs1, Zbtb21, Sema4d, Pip4k2c, Spon1, Pask, Pcdh11x, Brca1, Pcdhga10, Trim25, Adcy1, Klf13, Ttll12, Hapln1, KIAA0040, KIAA1217, Rnf26, Trdn, Fbxo30, Gspt1, Paip1, Amph, Pclo, Bag3,
KIAA0754, Ryr3, Gpr85, Slc5a12, Igf1r, ZNF248, Kcnj13, Lrp12, Cfap97, Sox18, Lrig1, Traf3, Traf6, Amer3, Wrn, Spef2, Lynx1, Snx30, Usp37, C1rl, Srsf10, C6ORF201, Lrp8, Dcaf5, Hecw1,
Ubr1, Sh3kbp1, Tet3, Orc2, Cttnbp2nl, Foxa3, Pcdha4, Sh3bgr, Cav1, Kansl1, Atp13a3, Zfp592, Tmem63c, Atp11c, Slc35a5, Dcaf7, Dcaf4, Emp2, Mycbp, Rbak, Auts2, Rnf169, Nrarp, Rbbp5, Calml3,
Hcfc2, Ubfd1, Sanbr, Tmem215, Igsf3, Gfap, Mbtd1, Unc5c, Crot, Arhgap28, Zfp518a, Samd5, Pknox1, Rufy3, Asap1, Klhl4, Tigar, Mtf2, Zfp42, Polr3g, Rilpl1, Map2k6, Hnf4g, Cadm3, Fam110b,
Cep104, Bach2, Pkib, Casp9, Klhl22, Wdr37, Myocd, Kremen1, Efhc2, Sall4, Xrn1, Diaph3, Rabgap1, Dnajc3, Cilk1, Ccdc80, Cyld, Jag1, Rnft1, Enox2, Ccpg1, Prlr, Acvr2a, Rbm26, Nyap2,
Adgra2, Rbfox2, Smpdl3a, THAP9, Cfap263, Pfkfb2, Tpgs2, Fgfbp1, Doc2a, Pcdha1, Arhgap20, Tceal1, Ccr5, Tmco4, Pcdh7, Phf14, Slc7a6, Acsl5, Pde7b, Mbd1, Abcc9, Tafa2, Sh3tc2, Gys1, Itga4,
Zbtb40, Ikzf1, Myb, Tesk2, Slc16a14, Fbxl3, Trappc11, Zbtb2, Aplp2, Rars2, Mat2a, Atp2c1, Chd9, Kcnip2, Tmem260, Myo18b, Rexo4, Nufip2, Cd8a, Slc6a6, Mllt10, Gdap1, Pakap, Dpyd, Wasf3,
Cybrd1, Rfx5, Csdc2, Kcnd1, Myo6, Wnt2b, Csrnp3, Spry4, Rap2b, Fcho2, Zpbp2, C5ORF22, Zfp655, Ubxn7, Raph1, Rai14, Gabrg1, Tnfsf11, Adcy7, P4hb, Rassf5, Ppfibp1, Rbm4, Rps6ka3, St8sia4,
ZNF558, Niban2, Akt3, Smurf1, Prdm2, Lingo3, Rtn4, Atp10b, Meis1, Otud7b, Fgd6, Stxbp5, Trp53inp2, Mccc2, C7ORF73, Usp29, Lcor, Ptprj, Rpl22, Rnf144a, Extl2, Rbms2, Kcna6, Rnf39, Bphl,
Gprin1, Ppm1d, Crtap, Camk2d, Zzef1, Atxn7l1, Card6, Nebl, Zfp385c, Samd10, Ranbp2, Alg6, BOD1L1, Tmem52, Ankra2, Git2, Minar1, Gprc5a, Cldn1, Atp6v1a, Dtx3, Pde3b, Rab7, Lrch2, Kbtbd7,
Cldn11, Lrrc57, Rbbp9, Siae, Mfhas1, Mob1b, Col4a5, Msantd4, Rttn, Casp6, Onecut2, Map3k1, Otub2, Nfe2l2, Hsp90ab1, Srgap3, Jakmip3, Ptgs1, C8ORF37, Rab3gap1, Vegfc, Gnai3, Fem1c, Chmp4c, Cbfb,
Zbtb10, Ptgr3, C6ORF62, Ccdc174, Sptbn1, Zkscan1, Tns1, Ric8b, Adam21, Taf5, Ythdc1, Glcci1, Hecw2, Bet1l, Etv6, Mmp28, Btla, BAGE4, Bbs4, Egflam, ZNF780B, Zfp382, Kmt2b, Kmt2d, Hey2, Dhx36,
Slc44a1, Polr2c, Socs4, Abhd13, Flrt2, Lyrm9, Uhmk1, Bcl2, Dpp4, Yipf2, Or4c12, Tet2, Phf13, Camk2a, Six3, Pgm3, Magi3, Nme8, Arid4a, Asxl1, Tent5c, Eeig1, Tspyl1, Hdac8, Reep2,
Zdhhc6, Neurod4, Scarb2, Zmat2, Arnt, Tmem168, She, C2ORF72, Zfyve26, Pcdhgc4, Slc25a43, Vps26a, Rcor1, Cul4b, Rabep1, Cdc42ep1, Nceh1, Rala, Cd47, Nfil3, Dbt, Bckdhb, C21ORF91, Cav2, Saxo2,
Hapln4, Sgtb, Lztfl1, Plscr5, Gatad2b, Rag1, Zbtb44, Disp3, Mast4, Hnrnpa1, Sema4g, Prr27, Sh3gl2, Atp10a, Zhx1, Akap6, Acadsb, Nfasc, Syn1, Gemin8, Slc24a1, Msl3, Vgll3, C11ORF45, Scn1a,
Irx2, Alg13, Jade1, Aldoc, Psd3, Thsd4, Mtmr12, Igdcc4, Atrnl1, Ncam2, Spag8, Ccnd2, Tor1aip2, Prpf40a, Kctd2, Alpk3, Foxn3, Fcrla, Jarid2, Snapc3, Tfdp2, Mcm6, Atf7, Rngtt, Ppp1r3b,
Pax8, Fat2, Cfap184, Gpr158, Ano3, Taf13, C2cd2, Mon2, Ager, Hlcs, Plcb1, Sox6, Acvr1b, Desi1, Tmem25, Mmgt1, Nxph2, Gramd2a, Crtc1, Tyk2, Vps4b, Xpnpep3, Ifit2, Irf2, Apobec2,
Pcdhga9, Styx, Frmd4a, Zbtb43, Fam234b, Stxbp5l, Mia, Nrip1, Pcdha11, Phf3, Pts, Lhfpl6, Rnf180, Cib2, Add1, Frs2, Kcnq3, Leprotl1, Mmp16, Lpp, Xylt2, Atp6v1c1, 6430548M08Rik, Ss18, Hic2,
Zfp672, Tfam, Caprin1, Ankrd42, Cyfip2, Ube2w, Marchf5, Dcaf12, Tbx3, Sort1, Eda, Smc2, Rock2, Gpr4, Plrg1, Pcdha5, Tnks, Gfpt2, C2ORF68, Efnb2, Mipol1, Nrcam, Slc28a3, Map3k7, Gmcl1,
Ccdc89, Tnfsf10, Clxn, Usf3, Ldb3, Uhrf2, Vwa5b1, Deup1, Iqch, Mindy2, Map3k4, Atxn3, Ift56, Crmp1, Slc22a23, Bcap29, C17ORF62, B3gnt2, Ccser1, Acvr1c, C3ORF70, Actr10, Creb5, Cand1, Nfatc2ip,
Nudt19, Hectd2, Irak1, Ndn, Peli1, Tcf19, Dmc1, Mief2, Eras, Pcdhgc5, Crebbp, Arhgap23, Phf20, Cachd1, Lyst, Sri, Angptl1, Slc26a7, Usp9x, Oprk1, Ctdspl2, Gabra4, Stmn2, Dennd10, Ahi1,
Sertad2, Rsbn1, Elf4, Phkb, Pkdcc, Fyb1, Csgalnact1, Cited2, Mal2, Cmip, Sod3, Bcr, Cpeb4, Ccdc62, Pcdhgb2, Nipsnap3a, Mlst8, Nbea, Calcrl, Ptch1, Thnsl2, Cabp7, Fam107b, FAM133A, Dcp2,
Cacybp, Tnni1, Dsel, Asb7, Bmpr1b, Cisd1, Zxdc, Ctnnd1, Grem2, Src, Cntnap1, Zfp711, Phc3, D630045J12Rik, Fnbp1, Mboat1, Rnf182, Plag1, Kcnmb2, Strn, Grap, Plscr4, Edem1, Oxr1, Pcdhgb1,
Zyg11b, Arb2a, Arl13b, Hipk1, H6pd, Nup58, Epc1, Grhl3, Prr18, Nudt16, Ccdc8, Stk17b, Zfp704, Xdh, Fut9, Lamp2, Bcl2l13, Fam53c, Senp1, Trim45, Pgm2l1, Gyg1, Spo11, Trim2, Rchy1,
Ttc28, C1ORF216, Erp27, Lefty2, Trpm8, Ipo9, Rab3b, Enpep, Bptf, Plekhm1, Dlgap2, Tomm20, Tiam2, Jade2, Crkl, Hoxa4, MYEOV, Wdr26, Stimate, Pgpep1, Veph1, Zyx, Gad2, Senp7, Mkx,
Pikfyve, Htr4, Cyp1b1, Nmt2, Get4, Rcan2, Efhd2, Crem, Usp51, Cdc73, Ibsp, Pik3r1, Acadl, Akap12, Dok6, Tnrc6a, Nipa1, Zfp516, Tmem183a, Usp46, Map3k8, Otud4, Runx1t1, Dcaf10, Zcchc8,
Usp43, Ankrd33b, Slc2a12, ZNF781, Cops2, Chst14, Slc1a2, Jmy, Ro60, Spast, Sohlh1, Phospho1, Gabpa, Fgfr3, Dync1i1, Kdsr, Pcdhga6, Cemip2, Nucks1, Plekha8, Ybx1, Slc25a42, Adamts8, Tcaim, Cfap206,
Galnt3, Slc13a1, Psmf1, Katnal1, Tcf4, Zfp112, Abhd17b, Mknk2, Zfp148, Mospd2, Pten, Tcerg1l, Fgd4, Col4a4, Celf1, Adam19, Kcna4, Pkn2, Fam135b, Katnbl1, Lepr, Npc1l1, Osbpl6, Ano2, Mms22l,
Epb41l4b, Jam3, Riox2, Cux2, Cep44, Kank4, Epha4, Slc44a5, Nrp1, Rnf24, Ino80d, Yaf2, Ube2g1, Arl4a, Amer2, Parm1, Kcng3, Ift57, Tbrg1, Fgf12, Pdp1, Map2, Rtn4rl1, Tnp2, Sgk3,
Samd4, Dock1, Tab3, Utrn, Htr1f, Reep3, Brinp1, Elovl7, Klhl3, Aida, Ckap4, Sstr1, Gdap2, Synpo, Dmd, Hmga2, BAGE2, Pax2, Dcc, Myadml2, Cluh, Arrb1, Zfp521, Sptbn4, Asb14,
Hpse, Gdf10, Fgfr2, Bmal1, Fmr1, Trim38, Celf2, Cnksr3, Opalin, Grsf1, Capn15, Gtf3c6, St6gal2, Camk2g, Faxc, Lif, Slc30a4, Hoxc8, Sptssb, Rgcc, Zcchc24, Cap1, Lrch1, Nufip1, Ppp1r2,
Rest, Mbd4, Ubn2, Panx3, Uqcrq, Tlcd4, St8sia3, Elavl2, Abcg8, Zdhhc20, Fxn, Stum, Podxl, Sigmar1, Scrt2, Rhou, Fbxo32, C8ORF44-SGK3, Klf9, Caln1, Arpp19, Msra, Sirt1, Mcm3ap, Snai1,
Dram1, Ptpn3, Uqcrb, Il10ra, Il21r, Hnrnpa0, Ghr, Naaladl2, Purb, Gatm, Sun2, Adprh, Tbc1d8b, Zkscan7, Kcnn3, Ssh2, Smc1a, Spty2d1, Vash2, Tes, Slc12a3, Hycc2, Gna13, Cux1, Pou4f1,
Hes2, Abtb3, Xkr4, Zfp518b, Gphn, Ms4a1, Slfn5, Slc9a4, CYP2C9, Col22a1, Fbxo33, Ank2, Cenpk, Slc9a6, Cbx5, Arid1a, Uaca, Ppp2r5b, Dot1l, Fzd3, Pcdha2, Dele1, Mtf1, C3ORF52, Kansl1l,
Apc, ZNF831, Rimkla, Fam168a, Kdm5b, Scn5a, Meox1, Adgra1, Slc9a9, Cryga, C1ORF116, Mtx3, Nadk2, Satb1, Catsperz, Znfx1, Zc2hc1a, Ubash3b, Ell2, Fbrsl1, Ccr2, Abhd12b, C16ORF52, Ing2, Timcc,
Tada3, Emcn, Fzd5, Ext1, Cmc4, Sorl1, Ptgfrn, Tmem170b, Scaf8, STAG3L4, Furin, Bsn, Fnta, Ssr1, Ccn4, Itprid2, Med13, Mme, Taok1, Tnfrsf19, Fst, Cenpq, Neurod2, Dnm3, Marchf1,
Tusc3, Nicn1, Odf2l, Pcbd1, Ptbp1, Tagap, Gclm, Rbm41, Clock, Mef2d, Gm2a, Ppargc1a, Trib1, Sass6, Tmem8b, BAGE5, Smarcd2, C9ORF163, Dmp1, Mbtps2, Capza2, Dock9, Yod1, Bag4, Gpd1l,
Trp53inp1, Ankrd45, Eaf1, Pabpc4l, Stau2, Tnpo1, Nin, Rpusd4, Tmem169, Sphk2, Gnao1, Prrt4, Asb1, Ccdc12, Pou6f1, Dach1, Sp1, Slc34a2, Ptar1, Lhfpl1, Aurka, Appl1, C9ORF40, Unc5a, Mtr,
Pcdh8, Ccdc25, Zfp654, Ssbp3, Pcdhga12, Ppm1k, Six4, Zfp106, Trak2, Dcun1d4, KIAA1522, Acyp2, Msn, Rec114, Plagl2, Synj1, Spry2, Cd44, Usp28, Sarm1, Shc4, Dhx33, Kcnk3, Klf3, Cmklr1,
Vps54, Prkcb, Tnfrsf4, Prkab2, Tm6sf1, Abitram, C22ORF39, Cry1, Prmt6, Ifnar2, Stx17, Itga2, Zdhhc15, Ddx54, Tagln3, Entpd1, E2f8, Bnc1, Klf5, Vps53, Kmt2a, Qki, Dntt, Krt12, Grip1,
Cd274, Dazap2, Frem3, Atp2b2, KRTAP4-4, Me1, Mef2c, Pla2g4a, Map3k3, Mims2, Fxr1, Sar1b, Celf6, Ippk, Gpn1, Nexmif, Col26a1, Nr3c2, Ppp3ca, Nsd2, Mical3, Kcnma1, Marf1, C14ORF28, Rad21,
Grik2, Or4n4, Tom1l2, Igf1, Acot13, Ifnk, Hif3a, Slc16a6, Scml1, Zeb2, Rnf144b, Runx2, Tcof1, Kcnb1, Olah, Dsc2, Pou3f2, Ltbp2, C18ORF63, Kctd9, Bbx, Ppm1h, Ulk1, Usp33, Setd1b,
Aqp1, Kcnc1, Pacrgl, Smarca5, Galnt7, C5ORF47, Itk, Slc12a6, Ttc9, Tbc1d30, Tspan2, Btbd7, Taf5l, Pkp4, Hormad1, Usp13, Pbxip1, Sp6, Kcnq4, Pold3, Frk, Iqck, TMSB15B, Septin8, Oosp2,
Kctd6, Mdga2, Atosa, Irs2, Zfp407, Rln1, Pura, Acvrl1, IFNL1, Snx20, Slc36a2, Pdgfd, Slc6a15, Klf15, Palm, PRR23B, Stk16, Dynlt3, Nudt4, Larp1, B3galnt2, Enpp1, Ankrd40, Ciz1, Zfand3,
Mmp13, Pdlim4, Map4k3, Fancf, Peli3, Zfp697, Ranbp9, Upf2, C8ORF34, Pcdhga7, Dcun1d5, Ero1b, Tox3, Otx2, Dcn, Dscc1, Tulp4, Abcc5, Dusp16, C10ORF88, Tmem107, Mpv17l, Nf1, Sp8, Sacm1l,
Golga7, Pdk4, Zscan26, Eml6, Vamp4, Gab1, Zdhhc9, Mier3, Far1, Septin11, Slc25a23, Nagpa, Neurod6, Grb2, Lrrc8c, Tmem151b, Lamp1, Dhfr, Gk5, MS4A6A, Zfp329, Mxi1, Kcna1, Ttc33, Nap1l1,
Naa15, Asph, Fhdc1, Apln, Ahr, Syt9, Angpt2, Tent4b, Ermp1, Ago1, Tor1b, Tnfsf15, Lamc1, Fam124b, Piga, Pou2f1, KIAA1211, Azin1, Slc35f6, Fat4, Ndrg3, Prep, Pcdhga11
